Organism: Candida dubliniensis CD36
Source: Gene Ontology annotations
Aspect: cellular component
Evidence codes: IEA electronic annotation

Genes annotated directly: part of, IEA (6):
CD36_52430 NIP1 PRT1 RPG1A TIF34 TIF35

GO term: eukaryotic translation initiation factor 3 complex, eIF3e
An eukaryotic translation initiation factor 3 complex that contains the PCI-domain protein eIF3e.
Identifier: GO:0071540
Synonyms: eIF3e-containing eukaryotic translation initiation factor 3 complex
Parent terms: is a eukaryotic translation initiation factor 3 complex
